Organism: Schizosaccharomyces pombe
Source: Gene Ontology annotations
Aspect: molecular function
Evidence codes: IBA biological aspect of ancestor; ISO sequence orthology

Genes annotated directly (2):
- ime4: enables, ISO
- mtl16: enables, IBA

GO term: mRNA m(6)A methyltransferase activity
Catalysis of the reaction: an adenosine in mRNA + S-adenosyl-L-methionine = an N(6)-methyladenosine in mRNA + H+ + S-adenosyl-L-homocysteine. This activity is the methylation of adenines in mRNA with the consensus sequence RRACH, where R is a purine, and H is C, A, or U.
Identifier: GO:0001734
Synonyms: mRNA (N6-adenosine)-methyltransferase activity
Parent terms: is a mRNA methyltransferase activity
